# spermatogenic failure 41

Organism: Homo sapiens
Source: Alliance of Genome Resources disease annotations
Evidence codes: IAGP association of genotype and phenotype

A spermatogenic failure characterized by oligozoospermia and multiple morphologic abnormalities of the flagella that has material basis in homozygous or compound heterozygous mutation in the CFAP70 gene on chromosome 10q22.2.

Associated genes (1):
- CFAP70 (cilia and flagella associated protein 70): implicated, IAGP

Identifier: DOID:0111912
Synonyms: SPGF41
Parent terms: is a autosomal recessive disease; is a spermatogenic failure
